Dnm2
Mus musculus, miEAA, miRTarBase mature

microRNAs (2):
- mmu-miR-34b-5p
- mmu-miR-124-3p
